PMC8629390-pgen.1009909.s006.xlsx-HEK BirA BirA-NLS As controls-PreyGene EPHA3
Homo sapiens, Enrichr library Rummagene kinases

Study: PMC8629390
Set type: gene sets mined from supplementary tables of open-access papers
Resource: https://rummagene.com/

Genes (1570):
AASDH, AATF, ABCD3, ACACA, ACACB, ACIN1, ACLY, ACOT1, ACOT2, ACOT7, ACOT9, ACTA1, ACTB, ADAM8, ADAR, ADNP, AFDN, AFF4, AGTPBP1, AHCTF1, AHNAK, AHR, AHSA1, AKAP1, AKAP8,
ALB, ALDH18A1, ALG13, ALKBH5, ALMS1, ALYREF, ANAPC4, ANGEL2, ANKHD1, ANKHD1-EIF4EBP3, ANKRD11, ANKRD17, ANLN, ANP32E, ANXA1, AP2S1, AP3B1, AP3D1, APBB1, API5, ARCN1, ARF1, ARF4, ARFGAP1, ARGLU1,
ARHGAP11A, ARID1A, ARID1B, ARID2, ARID3A, ARID3B, ARID4A, ARID4B, ARID5B, ARL2, ARL6IP4, ARNT, ARPIN, ASF1B, ASPM, ASXL2, ASXL3, ATAD2, ATAD2B, ATAD5, ATF3, ATF7IP, ATG2B, ATG4C, ATP2A2,
ATP5F1A, ATR, ATRX, ATXN2L, BAG2, BAP1, BAZ1A, BAZ1B, BAZ2A, BAZ2B, BBX, BCCIP, BCL11A, BCL2L2, BCL7A, BCL7C, BCLAF1, BCOR, BCORL1, BDP1, BEND3, BICRA, BIRC8, BLM, BMS1,
BOD1L1, BOLA2, BOLA2B, BOP1, BPTF, BRCA1, BRCA2, BRD1, BRD2, BRD3, BRD4, BRD7, BRD8, BRD9, BRF1, BRIP1, BRIX1, BRPF3, BRWD1, BTAF1, BTF3, BUB1B, BUD13, BUD31, BYSL,
CACTIN, CACUL1, CAD, CALD1, CAND1, CAPZA1, CAPZA2, CAPZB, CASP8AP2, CAST, CASZ1, CBX1, CBX2, CBX3, CBX4, CBX5, CBX8, CCAR1, CCAR2, CCDC171, CCDC174, CCDC25, CCDC43, CCDC47, CCDC71,
CCDC71L, CCNA1, CCNB2, CCNK, CCNT1, CCNT2, CCT2, CCT3, CCT4, CCT5, CCT6A, CCT7, CCT8, CD2AP, CD2BP2, CDC123, CDC23, CDC27, CDC40, CDC5L, CDC7, CDC73, CDCA2, CDCA5, CDCA8,
CDIPT, CDK1, CDK11A, CDK11B, CDK12, CDK13, CDK2, CDK3, CDK7, CDK8, CDKN2AIP, CEBPZ, CENPC, CENPE, CENPF, CENPH, CENPT, CEP170, CETN2, CFAP298, CFDP1, CFL1, CFL2, CGNL1, CHAF1A,
CHAF1B, CHAMP1, CHD1, CHD2, CHD3, CHD4, CHD6, CHD7, CHD8, CHD9, CHERP, CHMP2B, CHMP4B, CHMP4BP1, CHMP5, CIAPIN1, CIC, CIZ1, CKAP5, CLINT1, CLSPN, CMTR1, CNIH4, CNN2, CNN3,
COIL, COMMD8, COPA, COPB1, COPG1, COPG2, COPS7A, CORO1B, COX17, CPSF3, CPSF6, CPSF7, CREB1, CREBBP, CRK, CRKL, CRNKL1, CSDE1, CSE1L, CSN1S1, CSN2, CSN3, CSNK1E, CSTB, CSTF2,
CSTF2T, CSTPP1, CTCF, CTNNAL1, CTNND1, CTR9, CTTN, CUEDC2, CUL4B, CUX1, CWC15, CWC25, CWC27, CWF19L1, CWF19L2, DACH1, DAXX, DCAF13, DCLRE1B, DDX10, DDX11, DDX11L8, DDX12P, DDX17, DDX18,
DDX21, DDX23, DDX24, DDX27, DDX31, DDX39B, DDX3X, DDX3Y, DDX41, DDX42, DDX46, DDX49, DDX5, DDX50, DDX52, DDX54, DDX55, DDX56, DDX59, DEAF1, DEK, DEPDC1B, DFFA, DGCR8, DHPS,
DHX15, DHX16, DHX34, DHX37, DHX38, DHX40, DHX8, DHX9, DIDO1, DIS3, DKC1, DLGAP5, DNAH10, DNAH14, DNAJB1, DNAJC17, DNAJC8, DNAJC9, DNMT1, DNMT3A, DNTTIP2, DOT1L, DPP4, DPY30, DR1,
DRC8, DROSHA, DSN1, DSP, DST, DTL, DUT, DVL1, DVL1P1, DVL2, DVL3, DYNC1H1, E2F3, E2F6, E2F8, EBNA1BP2, ECD, ECT2, EDC4, EDF1, EEF1A1, EEF1A1P5, EEF1B2, EEF2, EFHD1,
EFHD2, EHMT1, EHMT2, EIF2S1, EIF3D, EIF3F, EIF3G, EIF4A1, EIF4B, EIF4G1, EIF4G2, EIF4G3, EIF4H, EIF5, EIF5A, EIF5AL1, ELAC2, ELAVL1, ELF1, ELF2, ELL, ELOA, ELP4, EMD, EME1,
EMG1, EMSY, ENO1, ENOX2, ENSA, EP400, EPAS1, EPB41, EPB41L2, EPB41L3, EPC2, EPHA2, EPPK1, EPRS1, EPS15L1, ERBIN, ERC1, ERCC1, ERCC4, ERCC5, ERICH1, ESCO2, ESF1, ESS2, ETAA1,
EXO1, EXOC4, EXOSC10, EXOSC9, EYA3, EZR, FAAH, FAAP20, FAM169A, FAM32A, FAM50A, FAN1, FANCD2, FANCI, FASN, FBL, FBXO5, FEN1, FGA, FGB, FGF13, FGFR4, FHL1, FILIP1L, FIP1L1,
FLI1, FLNA, FLNB, FLYWCH1, FLYWCH2, FN1, FN3KRP, FNBP4, FOXC1, FOXG1, FOXK1, FOXK2, FOXM1, FRG1, FTO, FTSJ3, FUBP1, FUBP3, FUS, GABPA, GART, GATAD2A, GATAD2B, GCFC2, GCN1,
GEMIN5, GIGYF2, GLOD4, GLRX3, GLYR1, GMEB2, GMPS, GNAT1, GNB1, GNL2, GNL3, GNL3L, GON4L, GPALPP1, GPATCH1, GPATCH11, GPATCH4, GPATCH8, GPKOW, GPX1, GSE1, GSR, GTF2A1, GTF2B, GTF2E1,
GTF2E2, GTF2F1, GTF2F2, GTF2H2, GTF2H2C, GTF2H2C_2, GTF2I, GTF3C1, GTF3C3, GTF3C4, GTF3C5, GTPBP4, GTSE1, H1-2, H1-4, H2AC18, H2AC19, H2AC4, H2AC8, H2AX, H2AZ1, H2BC13, H2BC18, H2BC26, H3C13,
H3C14, H3C15, HACD3, HAP1, HAT1, HAUS6, HBS1L, HCFC1, HDAC1, HDAC2, HDAC5, HDGF, HDGFL2, HDLBP, HEATR1, HELLS, HEXIM1, HINT1, HIVEP1, HJURP, HLCS, HLTF, HM13, HMCES, HMG20A,
HMGA1, HMGB1, HMGN2, HMGXB4, HNRNPA0, HNRNPA1, HNRNPA1L2, HNRNPA1L3, HNRNPA2B1, HNRNPA3, HNRNPAB, HNRNPC, HNRNPCL1, HNRNPCL2, HNRNPCL4, HNRNPD, HNRNPDL, HNRNPF, HNRNPH1, HNRNPH2, HNRNPK, HNRNPL, HNRNPM, HNRNPR, HNRNPU,
HNRNPUL1, HOXA13, HOXD10, HOXD13, HP1BP3, HPRT1, HRNR, HSD17B10, HSF1, HSF2, HSP90AA1, HSP90AA4P, HSP90AB1, HSP90AB3P, HSP90B1, HSP90B2P, HSPA1A, HSPA1L, HSPA5, HSPA8, HSPA9, HSPD1, HSPH1, HTATSF1, HUWE1,
HYPK, ICE1, ICE2, IGBP1, IGBP1C, IGF2BP1, IK, ILF3, ILKAP, IMP3, INCENP, INPP5F, INTS1, INTS12, INTS13, INTS4, INTS9, IPMK, IPO5, IPO7, IPO9, IRAK1, IRF2BP2, IRS4, ITPR2,
IWS1, JADE3, JMJD1C, JPT1, JPT2, JUN, JUP, KANSL1, KANSL3, KAT6A, KBTBD7, KDM2A, KDM2B, KDM3A, KDM3B, KDM4B, KDM5A, KEAP1, KHDRBS1, KHSRP, KIAA1143, KIF18A, KIF18B, KIF20B, KIF22,
KIF23, KIF2A, KIF2C, KIF4A, KIF4B, KIF5B, KIFC1, KIN, KMT2A, KMT2B, KMT2C, KMT2D, KNL1, KNOP1, KPNA4, KPNB1, KRI1, KRT1, KRT10, KRT13, KRT14, KRT16, KRT17, KRT2, KRT4,
KRT5, KRT6A, KRT6B, KRT6C, KRT9, L3MBTL3, LALBA, LARP1, LAS1L, LBR, LCOR, LCORL, LCP1, LDHB, LEF1, LEMD3, LENG8, LEO1, LIG1, LIG3, LIMA1, LIN54, LIN9, LMNB1, LRIF1,
LRP1B, LRRC41, LRTM3, LSG1, LTV1, LUC7L3, LYPLA2, LYZ, LZIC, MACROH2A1, MAGOH, MAK16, MAP1B, MAP4, MAP7D3, MAPRE2, MARS1, MASTL, MATR3, MAZ, MB21D2, MBD2, MBD3, MBD4, MBIP,
MBTD1, MCCC1, MCM10, MCM3, MCM3AP, MCM4, MCM6, MCM7, MCM9, MDC1, MDN1, MECOM, MECP2, MED1, MED27, MED8, MEF2D, MEPCE, METTL3, MFAP1, MGA, MICAL3, MICALL1, MIDEAS, MIS18A,
MIS18BP1, MITF, MKI67, MLH1, MLLT1, MLLT6, MNAT1, MNDA, MNX1, MORC2, MORC3, MPHOSPH10, MPHOSPH8, MPP1, MRE11, MRTFB, MSANTD2, MSH2, MSH3, MSH6, MSL3, MT-ATP6, MTA1, MTA2, MTA3,
MTBP, MTPN, MTREX, MUC19, MYBBP1A, MYBL2, MYH10, MYH9, MYL6, MYO1B, MYSM1, N4BP1, NACA, NACC1, NANP, NAP1L1, NAP1L4, NARF, NASP, NAT10, NBN, NBR1, NCAPD3, NCAPG, NCAPG2,
NCAPH, NCBP3, NCOA2, NCOA3, NCOA6, NCOR1, NCOR2, NDRG1, NEDD8, NEK9, NELFA, NELFCD, NELFE, NEMP1, NFATC2IP, NFIA, NFRKB, NHLRC2, NIFK, NIPBL, NKAP, NKAPD1, NKAPL, NKRF, NME1,
NOC2L, NOC3L, NOL10, NOL11, NOL6, NOL8, NOL9, NOLC1, NONO, NOP14, NOP2, NOP53, NOP56, NOP58, NOPCHAP1, NOSIP, NPAT, NPLOC4, NPM1, NR2C1, NR2C2, NR3C1, NRBF2, NSD1, NSD2,
NSD3, NSRP1, NSUN2, NUCKS1, NUCLEOLIN, NUDC, NUDT19, NUDT21, NUDT5, NUFIP2, NUMA1, NUP107, NUP133, NUP153, NUP214, NUP50, NUSAP1, NVL, NXF1, OGA, OGFOD1, OGT, ORC2, ORC3, OTUD5,
PABIR2, PAF1, PAK2, PAPOLA, PAPOLG, PAPSS1, PARG, PARK7, PARN, PARP1, PAXBP1, PBRM1, PC, PCBP1, PCBP2, PCCA, PCCB, PCF11, PCM1, PCMT1, PCMTD2, PCNP, PCSK5, PCYT1A, PDAP1,
PDCD11, PDCD4, PDCD5, PDIA3, PDLIM1, PDLIM3, PDLIM5, PDS5A, PDS5B, PECAM1, PEF1, PES1, PFN1, PFN2, PGAM2, PGLS, PHAX, PHB1, PHC1, PHC3, PHF10, PHF12, PHF14, PHF2, PHF20L1,
PHF23, PHF3, PHF6, PHF8, PHGDH, PHIP, PIAS1, PIAS2, PIAS4, PINX1, PITX2, PKM, PLEC, PLEKHA1, PLIN3, PLPBP, PLXNA3, PML, PMS1, PMS2, PNISR, PNN, POGK, POGZ, POLA1,
POLA2, POLD1, POLD3, POLDIP3, POLE, POLH, POLK, POLR3C, POLR3D, POM121, POM121B, POM121C, PPAN, PPAN-P2RY11, PPIA, PPIL2, PPIL4, PPM1D, PPM1G, PPME1, PPP1CA, PPP1R10, PPP1R2, PPP1R2B, PPP1R2P1,
PPP2R2A, PPP2R5D, PPP4R3A, PPP4R3B, PPP6R3, PPWD1, PQBP1, PRC1, PRCC, PRDM2, PRDX1, PRDX2, PRDX3, PRDX6, PRIM2, PRKDC, PRMT7, PRP4K, PRPF18, PRPF3, PRPF31, PRPF40A, PRPF6, PRPF8, PRR14L,
PRRC1, PRRC2A, PRRC2B, PRRC2C, PRSS1, PRSS2, PRSS3, PRSS3P2, PSIP1, PSMA4, PSMC2, PSMC4, PSMC5, PSMD1, PSMD11, PSMD12, PSMD4, PSMD8, PSME3, PSME3IP1, PSPC1, PTBP1, PTGES3, PTMA, PTMS,
PTPN11, PTPRF, PUF60, PUS7, PWP2, PYHIN1, QRICH1, QSER1, RACGAP1, RACK1, RAD18, RAD21, RAD51AP1, RAD54B, RADX, RAI1, RALY, RAN, RANBP2, RANBP3, RANBP6, RANGAP1, RARS1, RAVER1, RB1,
RBBP4, RBBP6, RBBP7, RBM10, RBM11, RBM12, RBM15, RBM17, RBM19, RBM20, RBM22, RBM25, RBM26, RBM27, RBM28, RBM33, RBM34, RBM39, RBM41, RBM5, RBM6, RBMX, RBMX2, RCC2, RECQL,
RECQL5, REV3L, REXO4, RFC1, RFC4, RFX1, RFX2, RFX5, RHEB, RIF1, RING1, RIOK1, RLF, RMP64, RNASEH2A, RNASEH2B, RNF113A, RNF168, RNF169, RNF20, RNF40, RNF8, RNGTT, RNPS1, RP9,
RPA1, RPAP3, RPL11, RPL13, RPL14, RPL15, RPL17, RPL18, RPL18A, RPL19, RPL21, RPL22, RPL23, RPL24, RPL27A, RPL29, RPL3, RPL34, RPL4, RPL5, RPL6, RPL7, RPL7A, RPL7L1, RPL8,
RPL9, RPLP2, RPN2, RPRD2, RPS11, RPS14, RPS15A, RPS16, RPS2, RPS20, RPS23, RPS25, RPS27, RPS27A, RPS28, RPS3, RPS3A, RPS4X, RPS6, RPS6KA2, RPS6KA4, RPS6KA5, RPS7, RPS8, RPS9,
RPUSD2, RREB1, RRP12, RRP15, RRP1B, RRP8, RRS1, RSBN1, RSBN1L, RSF1, RSL1D1, RSRC2, RTF1, RTF2, RUVBL1, S100A11, SAFB, SAFB2, SALL1, SALL2, SAMHD1, SAP130, SAP18, SAP30BP, SARNP,
SART1, SART3, SATB1, SBNO1, SCAF1, SCAF11, SCAF4, SCAF8, SCIN, SCML2, SDAD1, SDCBP, SDE2, SEC61A2, SENP3, SENP6, SERBP1, SET, SETD1A, SETD2, SETSIP, SETX, SF1, SF3A1, SF3A3,
SF3B1, SF3B2, SFPQ, SFR1, SFSWAP, SGO1, SGO2, SHROOM3, SHTN1, SIN3A, SIN3B, SIRT1, SIX4, SKA3, SLBP, SLC16A1, SLC1A5, SLC25A3, SLC25A5, SLC4A1AP, SLF2, SLFN11, SLFN13, SLK, SLU7,
SLX4, SLX9, SMAP1, SMARCA1, SMARCA4, SMARCA5, SMARCAD1, SMARCC1, SMARCC2, SMARCE1, SMC1A, SMCHD1, SMG7, SMNDC1, SMTN, SNAP29, SNAPC4, SNCA, SNRNP200, SNRPA1, SNRPD3, SNRPE, SNW1, SNX1, SON,
SOX9, SPAG7, SPART, SPC24, SPDL1, SPEN, SRBD1, SRCAP, SREK1, SRFBP1, SRP14, SRP68, SRPRA, SRRM1, SRRM2, SRRT, SRSF11, SRSF3, SRSF4, SRSF5, SRSF6, SRSF7, SSB, SSR4, SSRP1,
STAG1, STAG2, STAT1, STAT3, STAU1, STAU2, STEEP1, STK38, STMN1, STRAP, STRBP, STT3A, SUB1, SUGP1, SUGP2, SUGT1, SUMO2, SUPT16H, SUPT5H, SUPT6H, SURF6, SYMPK, SYNCRIP, TADA3, TAF1,
TAF15, TAF1L, TAF3, TAF4, TAF6, TAF7, TAF9, TAF9B, TAGLN2, TARDBP, TASOR, TASOR2, TBCB, TBCE, TBL3, TBX18, TCEA1, TCERG1, TCF3, TCF7L2, TCOF1, TCP1, TECR, TELO2, TERF2,
TET1, TEX10, TFAP2A, TFAP2B, TFAP4, TFCP2, TFDP1, TFDP2, TFDP3, TFE3, TFIP11, THAP4, THBS1, THOC2, THOC3, THOC7, THRAP3, TIMELESS, TIMM50, TIPIN, TIPRL, TKT, TLE3, TLK1, TLK2,
TLN1, TMEM33, TMOD3, TMPO, TNFRSF4, TNPO1, TNPO2, TOP1, TOP1MT, TOP2A, TOP2B, TOPBP1, TOX4, TP53, TP53BP1, TPR, TPTE, TPTE2, TPTEP2-CSNK1E, TPX2, TRAP1, TRIM24, TRIM25, TRIM28, TRIM33,
TRIP12, TRIR, TRMT1L, TRMT5, TRMT6, TSHZ3, TSNAX, TSR1, TTC28, TTC33, TTK, TTLL12, TTN, TUBA1A, TUBA1B, TUBB, TUBB2A, TUBB4A, TUBB4B, TUBB6, TUFM, TXN, TXNDC12, TXNDC5, TXNDC9,
TXNL1, TYRO3, U2SURP, UBA1, UBA2, UBA52, UBAP2L, UBE2M, UBE2O, UBFD1, UBN1, UBN2, UBR4, UBR7, UBTF, UBXN7, UCHL1, UFC1, UFD1, UHRF1, UIMC1, UNC45A, UNG, UQCRC1, USP1,
USP14, USP15, USP22, USP27X, USP28, USP36, USP48, USP5, USP7, UTP11, UTP14A, UTP14C, UTP18, UTP20, UTP3, UTP4, UVSSA, VARS1, VBP1, VCL, VCPIP1, VDAC2, VDAC3, VIM, VPS72,
VRK1, WAC, WAPL, WARS1, WBP11, WBP4, WDHD1, WDR18, WDR3, WDR33, WDR36, WDR43, WDR5, WDR70, WDR73, WDR76, WIPI2, WIZ, WRAP73, WRN, WRNIP1, WTAP, WWOX, XAB2, XIAP,
XPC, XPO5, XRCC1, XRCC4, XRCC5, XRCC6, XRN1, XRN2, YEATS2, YJU2, YKT6, YLPM1, YTHDC2, YTHDF2, YWHAB, YWHAZ, YY1, YY1AP1, ZBED4, ZBTB10, ZBTB11, ZBTB21, ZBTB33, ZBTB35, ZBTB4,
ZBTB9, ZC3H11A, ZC3H11B, ZC3H13, ZC3H14, ZC3H15, ZC3H18, ZC3H4, ZC3HAV1, ZC3HC1, ZCCHC8, ZCCHC9, ZDBF2, ZEB1, ZEB2, ZFC3H1, ZFHX4, ZFP82, ZFP91, ZFR, ZGRF1, ZHX3, ZKSCAN3, ZKSCAN4, ZMAT2,
ZMYM1, ZMYM2, ZMYM3, ZMYM4, ZMYND8, ZNF106, ZNF107, ZNF117, ZNF12, ZNF124, ZNF136, ZNF146, ZNF148, ZNF174, ZNF207, ZNF208, ZNF217, ZNF235, ZNF267, ZNF280C, ZNF280D, ZNF281, ZNF292, ZNF318, ZNF326,
ZNF362, ZNF384, ZNF420, ZNF429, ZNF451, ZNF490, ZNF507, ZNF512, ZNF512B, ZNF516, ZNF518A, ZNF536, ZNF592, ZNF595, ZNF608, ZNF609, ZNF629, ZNF638, ZNF644, ZNF655, ZNF667, ZNF670, ZNF687, ZNF703, ZNF708,
ZNF711, ZNF716, ZNF718, ZNF726, ZNF728, ZNF729, ZNF732, ZNF780A, ZNF8, ZNF830, ZNF880, ZNF90, ZNF91, ZNF99, ZNHIT6, ZRANB2, ZSCAN18, ZSCAN20, ZSCAN21, ZZZ3
